# abnormal pineal gland morphology

Organism: Mus musculus
Source: Mouse Genome Informatics, Mammalian Phenotype annotations of single-gene genotypes

any structural anomaly of the unpaired epithalamic structure that is shaped like a tiny pine cone and located above the posterior commissure near the level of the habenular complex and the sylvian aqueduct; it is both a circumventricular organ and an endocrine organ that secretes melatonin, a serotonin-derived hormone involved in the regulation of circadian rhythms; the pineal parenchyma, consisting of pinealocytes, interstitial (glial-like) cells, phagocytes and capillaries, is arranged into large folliculi separated by septae of connective tissue and blood vessels

Genes whose perturbation gives this phenotype (10):
- Brd2 (bromodomain containing 2): Brd2<em1(IMPC)Wtsi>/Brd2<em1(IMPC)Wtsi>
- Chtop (chromatin target of PRMT1): Chtop<tm1a(EUCOMM)Wtsi>/Chtop<tm1a(EUCOMM)Wtsi>
- Ltap1 (lipid transport auxiliary protein 1): 4933434E20Rik<tm1a(EUCOMM)Wtsi>/4933434E20Rik<tm1a(EUCOMM)Wtsi>
- Morc2a (microrchidia 2A): Morc2a<em1(IMPC)Wtsi>/Morc2a<em1(IMPC)Wtsi>
- Psph (phosphoserine phosphatase): Psph<tm1a(EUCOMM)Hmgu>/Psph<tm1a(EUCOMM)Hmgu>
- Rpgrip1l (Rpgrip1-like): Rpgrip1l<tm1a(EUCOMM)Wtsi>/Rpgrip1l<tm1a(EUCOMM)Wtsi>
- Setd5 (SET domain containing 5): Setd5<tm1a(EUCOMM)Wtsi>/Setd5<+>
- Sh3pxd2a (SH3 and PX domains 2A): Sh3pxd2a<tm1b(EUCOMM)Wtsi>/Sh3pxd2a<tm1b(EUCOMM)Wtsi>
- Smg9 (SMG9 nonsense mediated mRNA decay factor): Smg9<tm1b(EUCOMM)Wtsi>/Smg9<tm1b(EUCOMM)Wtsi>
- Trp53bp2 (transformation related protein 53 binding protein 2): Trp53bp2<tm1Xlu>/Trp53bp2<tm1Xlu> PMID:27447114

Further genes annotated to more specific terms (1):
Gli3

Identifier: MP:0000632
Synonyms: abnormal conarium morphology; abnormal corpus pineale morphology; abnormal epiphysis cerebri morphology; abnormal glandula pinealis morphology; abnormal pineal body morphology
Parent terms: is a abnormal epithalamus morphology; is a abnormal secretory circumventricular organ morphology
Child terms with annotated genes: absent pineal gland (3)
